# allocortex

Organism: Mus musculus
Source: Alliance of Genome Resources curated wild-type expression
Aspect: anatomical structure
Further genes annotated only to more specific terms: 4935

Genes expressed here (38):
- Sox5 (SRY (sex determining region Y)-box 5): (TS23, RNA in situ) PMID:28864883; (TS21, RNA in situ) PMID:28864883
- Dpysl5 (dihydropyrimidinase-like 5): (TS21, RNA in situ) PMID:28864883; (TS23, RNA in situ) PMID:28864883
- Sorl1 (sortilin-related receptor, LDLR class A repeats-containing): (TS23, RNA in situ) PMID:9726247; (TS21, RNA in situ) PMID:9726247; 1 more
- Dmrtb1 (DMRT-like family B with proline-rich C-terminal, 1): (TS20, RNA in situ) PMID:41630050
- Chl1 (cell adhesion molecule L1-like): (TS23, immunohistochemistry) PMID:29099309
- Htr1a (5-hydroxytryptamine (serotonin) receptor 1A): (TS22, RNA in situ) PMID:16824687
- Slit2 (slit guidance ligand 2): (TS24, RNA in situ) PMID:22349628
- Hcn4 (hyperpolarization-activated, cyclic nucleotide-gated K+ 4): (TS21, RT-PCR) PMID:34429357
- H2-M3 (histocompatibility 2, M region locus 3): (TS20, RNA in situ) PMID:26040564
- Hcn3 (hyperpolarization-activated, cyclic nucleotide-gated K+ 3): (TS21, RT-PCR) PMID:34429357
- Robo1 (roundabout guidance receptor 1): (TS24, RNA in situ) PMID:22349628
- Calb2 (calbindin 2): (TS23, immunohistochemistry) PMID:29099309; (TS26, immunohistochemistry) PMID:29099309
- Lhx9 (LIM homeobox protein 9): (TS21, RNA in situ) PMID:10756098; (TS20, RNA in situ) PMID:10756098
- Neurog2 (neurogenin 2): (TS22, RNA in situ) PMID:15084498
- Hcn1 (hyperpolarization activated cyclic nucleotide gated potassium channel 1): (TS21, RT-PCR) PMID:34429357
- Dmrta2 (doublesex and mab-3 related transcription factor like family A2): (TS20, RNA in situ) PMID:41630050
- Dmrt1 (doublesex and mab-3 related transcription factor 1): (TS20, RNA in situ) PMID:41630050
- Nes (nestin): (TS27, immunohistochemistry) PMID:23285135; (TS26, immunohistochemistry) PMID:23285135
- Dmrt3 (doublesex and mab-3 related transcription factor 3): (TS20, RNA in situ) PMID:41630050
- Slit3 (slit guidance ligand 3): (TS24, RNA in situ) PMID:22349628
- Gfap (glial fibrillary acidic protein): (TS24, immunohistochemistry) PMID:22349628; (TS27, immunohistochemistry) PMID:23285135; 6 more
- Slc1a3 (solute carrier family 1 (glial high affinity glutamate transporter), member 3): (TS25, immunohistochemistry) PMID:22349628
- Sema3c (sema domain, immunoglobulin domain (Ig), short basic domain, secreted, (semaphorin) 3C): (TS21, RNA in situ) PMID:8812066
- Dll1 (delta like canonical Notch ligand 1): (TS22, RNA in situ) PMID:15084498
- Dmrta1 (doublesex and mab-3 related transcription factor like family A1): (TS20, RNA in situ) PMID:41630050
- Postn (periostin, osteoblast specific factor): (TS21, immunohistochemistry) PMID:18040074
- Ccnd1 (cyclin D1): (TS20, RNA in situ) PMID:29599703
- Notch1 (notch 1): (TS22, RNA in situ) PMID:15084498
- Sp8 (trans-acting transcription factor 8): (TS20, RNA in situ) PMID:29599703
- Robo2 (roundabout guidance receptor 2): (TS24, RNA in situ) PMID:22349628
- Axin2 (axin 2): (TS20, RNA in situ) PMID:29599703
- Ascl1 (achaete-scute family bHLH transcription factor 1): (TS22, RNA in situ) PMID:15084498
- Tnc (tenascin C): (TS22, RNA in situ) PMID:15084498
- Slit1 (slit guidance ligand 1): (TS24, RNA in situ) PMID:22349628
- Hes5 (hes family bHLH transcription factor 5): (TS22, RNA in situ) PMID:15084498
- Lsamp (limbic system-associated membrane protein): (TS26, RNA in situ) PMID:12764040
- Hcn2 (hyperpolarization-activated, cyclic nucleotide-gated K+ 2): (TS21, RT-PCR) PMID:34429357
- Sox2 (SRY (sex determining region Y)-box 2): (TS24, immunohistochemistry) PMID:35020876

Identifier: EMAPA:19042
Parent terms: part of telencephalon; part of pallium
Child terms with annotated genes: fasciola cinereum (4); hippocampal formation (4970); indusium griseum (19); paleocortex (3)
